# C2orf72

Organism: Homo sapiens
Source: miEAA, NPInter mature

microRNAs (18):
- hsa-miR-1207-3p
- hsa-miR-1252-5p
- hsa-miR-1304-5p
- hsa-miR-296-3p
- hsa-miR-29a-5p
- hsa-miR-29b-2-5p
- hsa-miR-3147
- hsa-miR-3159
- hsa-miR-3202
- hsa-miR-324-3p
- hsa-miR-338-3p
- hsa-miR-362-5p
- hsa-miR-378i
- hsa-miR-500b-5p
- hsa-miR-655-3p
- hsa-miR-889-3p
- hsa-miR-921
- hsa-miR-940
